Organism: Nakaseomyces glabratus CBS 138
Source: Gene Ontology annotations
Aspect: biological process
Evidence codes: IMP mutant phenotype

Genes annotated directly (1):
- CDR1 (pleiotropic drug resistance family ABC transporter): acts upstream of or within, IMP PMID:10543759

Further genes annotated to more specific terms (2):
- CAGL0G03619g
- CAGL0E06468g

GO term: azole transmembrane transport
The directed movement of azoles, heterocyclic compounds found in many biologically important substances, across a lipid bilayer, across a membrane.
Identifier: GO:0045117
Parent terms: is a transmembrane transport; is a nitrogen compound transport
Child terms with annotated genes: L-histidine transmembrane transport (2)
